Organism: Homo sapiens
Source: Harmonizome dataset DISEASES Text-mining Gene-Disease Association Evidence Scores
Set type: disease
Association: gene-disease associations from automated text-mining of biomedical literature
Measurement: association by text-mining

Genes (17):
- MYCN (MYCN proto-oncogene, bHLH transcription factor)
- PHOX2B (paired like homeobox 2B)
- KIF1A (kinesin family member 1A)
- CHGB (chromogranin B)
- STC1 (stanniocalcin 1)
- QDPR (quinoid dihydropteridine reductase)
- PNMT (phenylethanolamine N-methyltransferase)
- ISL1 (ISL LIM homeobox 1)
- TFE3 (transcription factor binding to IGHM enhancer 3)
- CD177 (CD177 molecule)
- DDC (dopa decarboxylase)
- ENO2 (enolase 2)
- PMEL (premelanosome protein)
- B3GAT1 (beta-1,3-glucuronyltransferase 1)
- AVP (arginine vasopressin)
- SYP (synaptophysin)
- NCAM1 (neural cell adhesion molecule 1)

Gene set: adrenal neuroblastoma
An adrenal gland cancer that derives_from immature neuroblastic cells. (Human Disease Ontology, DOID_5718)
